Phenotype: decreased brown adipose tissue amount
Species: Mus musculus
Database: Mouse Genome Informatics, Mammalian Phenotype annotations of single-gene genotypes
Description: reduced quantity of the thermogenic form of adipose tissue that is composed of brown adipocytes
Identifier: MP:0001780
Synonyms: decreased BAT amount; reduced brown fat; reduced brown fat amount
Parent terms: is a abnormal brown adipose tissue amount

Genes whose perturbation gives this phenotype (45):
- Acta1 (actin alpha 1, skeletal muscle): Acta1<tm1Jll>/Acta1<tm1Jll> PMID:12138199
- Adam12 (ADAM metallopeptidase domain 12): Adam12<tm1Asf>/Adam12<tm1Asf> PMID:12482960
- Adgra1 (adhesion G protein-coupled receptor A1): Adgra1<tm1.1Zgwg>/Adgra1<tm1.1Zgwg> PMID:33824276
- Agpat2 (1-acylglycerol-3-phosphate O-acyltransferase 2): Agpat2<tm1Garg>/Agpat2<tm1Garg> PMID:19187773; Agpat2<Gt(OST438470)Lex>/Agpat2<Gt(OST438470)Lex> PMID:21051554
- Amer1 (APC membrane recruitment 1): Amer1<tm1.2Nbar>/Y PMID:21571217
- Arid5b (AT-rich interaction domain 5B): Arid5b<tm1Whit>/Arid5b<tm1Whit> PMID:14651970
- Arv1 (ARV1 homolog, fatty acid homeostasis modulator): Arv1<tm1.2Geno>/Arv1<tm1.2Geno> PMID:29491146
- Bscl2 (BSCL2 lipid droplet biogenesis associated, seipin): Bscl2<tm1.2Gliu>/Bscl2<tm1.2Gliu> PMID:21551454; Bscl2<tm1.1Lchan>/Bscl2<tm1.1Lchan> PMID:22269949
- Cbl (Cbl proto-oncogene): Cbl<tm1Ddlb>/Cbl<tm2Wlan> PMID:17130487
- Ccdc198 (coiled-coil domain containing 198): Ccdc198<em1Iad>/Ccdc198<em1Iad> PMID:37248239
- Cd36 (CD36 molecule): Cd36<tm1Mfe>/Cd36<tm1Mfe> PMID:25596128
- Cdkn1c (cyclin dependent kinase inhibitor 1C): Cdkn1c<tm1Sje>/Cdkn1c<+> PMID:26963625
- Cebpa (CCAAT/enhancer binding protein alpha): Cebpa<tm1Gjd>/Cebpa<tm1Gjd> PMID:7652557; Cebpa<tm1Kgx>/Cebpa<tm1Kgx> PMID:8798745
- Cebpb (CCAAT/enhancer binding protein beta): Cebpb<tm1Vpo>/Cebpb<tm1Vpo> PMID:15762841
- Clstn3 (calsyntenin 3): Clstn3<tm1b(EUCOMM)Hmgu>/Clstn3<tm1b(EUCOMM)Hmgu> PMID:32382066
- Cnot6l (CCR4-NOT transcription complex, subunit 6-like): Cnot6l<tm1Tya>/Cnot6l<tm1Tya> PMID:30926667
- Eprs1 (glutamyl-prolyl-tRNA synthetase 1): Eprs1<tm1.1Xen>/Eprs1<tm1.1Xen> PMID:28178239
- Fabp3 (fatty acid binding protein 3, muscle and heart): Fabp3<Gt(XE705)Byg>/Fabp3<Gt(XE705)Byg> PMID:21044951
- G0s2 (G0/G1 switch gene 2): G0s2<tm1(KOMP)Vlcg>/G0s2<tm1(KOMP)Vlcg> PMID:24194501
- Gcgr (glucagon receptor): Gcgr<tm1Mjch>/Gcgr<tm1Mjch> PMID:12552113
- Gnas (GNAS complex locus): Gnas<tm1Kel>/Gnas<+> PMID:15273686; Gnas<tm1Lsw>/Gnas<+> PMID:10712433
- Gpat3 (glycerol-3-phosphate acyltransferase 3): Gpat3<tm1Reg>/Gpat3<tm1Reg> PMID:24714397
- Gpr68 (G protein-coupled receptor 68): Gpr68<tm1Yaxu>/Gpr68<tm1Yaxu> PMID:19479052
- Lipa (lipase A, lysosomal acid type): Lipa<tm1Hodu>/Lipa<tm1Hodu> PMID:11290820
- Lnpep (leucyl/cystinyl aminopeptidase): Lnpep<tm1Ske>/Lnpep<tm1Ske> PMID:25534853
- Mark2 (MAP/microtubule affinity regulating kinase 2): Mark2<tm1Hpw>/Mark2<tm1Hpw> PMID:17372192
- Mark3 (MAP/microtubule affinity regulating kinase 3): Mark3<tm1Hpw>/Mark3<tm1Hpw> PMID:20733003
- Mirc33: Mirc33<tm1.1Wtsi>/Mirc33<tm1.1Wtsi> PMID:30346946
- Mlxipl (MLX interacting protein-like): Mlxipl<tm1Kuy>/Mlxipl<tm1Kuy> PMID:15118080
- Ncoa3 (nuclear receptor coactivator 3): Ncoa3<tm1Jxu>/Ncoa3<tm1Jxu> PMID:18957541
- Nipbl (NIPBL cohesin loading factor): Nipbl<Gt(RRS564)Byg>/Nipbl<+> PMID:19763162
- Npy6r (neuropeptide Y receptor Y6): Npy6r<tm1Hhzg>/Npy6r<tm1Hhzg> PMID:24411939
- Pds5a (PDS5 cohesin associated factor A): Pds5a<tm1.1Alos>/Pds5a<tm1.1Alos> PMID:24141881
- Pds5b (PDS5 cohesin associated factor B): Pds5b<tm1.2Alos>/Pds5b<tm1.2Alos> PMID:24141881
- Plin1 (perilipin 1): Plin1<tm1Asg>/Plin1<tm1Asg> PMID:17401109
- Pnn (pinin): Pnn<tm1Sps>/Pnn<tm1Sps> PMID:17654715
- Pou3f2 (POU domain, class 3, transcription factor 2): Pou3f2<tm1Rsd>/Pou3f2<tm1Rsd> PMID:8543156
- Pparg (peroxisome proliferator activated receptor gamma): Pparg<tm1Tka>/Pparg<+> PMID:10549291
- Prkg1 (protein kinase, cGMP-dependent, type I): Prkg1<tm1Hfm>/Prkg1<tm1Hfm> PMID:19952371
- Ptpn11 (protein tyrosine phosphatase, non-receptor type 11): Ptpn11<tm1.1Ics>/Ptpn11<+> PMID:25288766
- Sik3 (SIK family kinase 3): Sik3<tm1Htake>/Sik3<tm1Htake> PMID:22662228
- Sra1 (steroid receptor RNA activator 1): Sra1<tm1a(EUCOMM)Hmgu>/Sra1<tm1a(EUCOMM)Hmgu> PMID:24675075
- Stag1 (STAG1 cohesin complex component): Stag1<Gt(P099A04)Wrst>/Stag1<Gt(P099A04)Wrst> PMID:22415368
- Taf7l (TATA-box binding protein associated factor 7 like): Taf7l<tm1.1Jw>/Y PMID:24876128
- Zdhhc13 (zinc finger, DHHC domain containing 13): Zdhhc13<skc4>/Zdhhc13<skc4> PMID:20548961
